# cytosolic transport

Organism: Macaca mulatta
Source: Gene Ontology annotations
Aspect: biological process
Evidence codes: IEA electronic annotation

The directed movement of substances or organelles within the cytosol.

Genes annotated directly (2):
- SRSF10 (serine and arginine rich splicing factor 10): involved in, IEA
- VPS53 (VPS53 subunit of GARP complex): involved in, IEA

Further genes annotated to more specific terms (109):
ANKFY1 AP1G2 RAB7A IGF2R CCDC91 WASHC1 TRAPPC9 SORT1 PREPL TBC1D23 TRAPPC2L SYS1 VAMP3 VTI1A AP1G1 TMEM50A EVI5 CLN3 DOP1A YKT6 PIP4K2A RAB6A CORO7 RBSN RAB9A
RAB41 STX16 SNX32 RHOBTB3 TBC1D17 VPS52 CLTC STX10 MON2 CLTCL1 LEPROTL1 SORL1 RAB6B TMF1 PLEKHA8 CLN5 EHD3 RUFY1 DENND2A TMEM87A TBC1D10A VPS29 PPFIA2 UBE2O BLTP3A
KLHL20 TRIM27 GGA1 VTI1B RAB9B VPS51 EPS15 VPS54 VPS26B PHETA2 TMEM50B SNX8 TPCN2 KIF1A RNF126 HEATR5B BLTP3B VPS26A LAPTM5 SNX1 DOP1B GBF1 TBC1D14 M6PR VPS35
STX6 RAB14 TBC1D10B TBC1D10C AP4M1 TBC1D5 SNX2 SLC66A2 GAK WIPF3 TRAPPC10 KIF1B SGSM2 PLEKHA3 LOC719082 RIC1 DCTN1 SNX5 KIF1C RGP1 DENND5A HEATR5A SNX12 RAB7B STX5
SNX6 VPS50 TRAPPC2 PIKFYVE A0A1D5RHB2 AP1AR SNX3 GCC2 ARL1

Identifier: GO:0016482
Parent terms: is a intracellular transport
Child terms with annotated genes: Golgi to endosome transport (13); retrograde transport, endosome to Golgi (89); vesicle-mediated cholesterol transport (6); Golgi to lysosome transport (12); dense core granule transport (4)
